Gene set: HCC1569 BREAST
Species: Homo sapiens
Database: Enrichr library Cancer Cell Line Encyclopedia
Set type: genes highly expressed in a cancer cell line relative to other lines
Resource: https://portals.broadinstitute.org/ccle/home

Genes (191):
SEPTIN4, A2M, ACTG2, ACTL8, ACY3, ADGRG2, AMBN, ARHGEF26-AS1, ARL9, ART3, ASIP, ATG101, AZGP1, BAIAP2L2, BEND2, BOC, BTBD9, C17orf67, C19orf12, C1orf105, C4BPA, CALML6, CAPS, CATSPERD, CCKAR,
CCNE1, CDK18, CECR7, CHAT, CHI3L1, CHI3L2, CHST9, CLPS, CMYA5, CNDP1, COL9A1, COL9A2, COL9A3, CP, CRABP1, CTSF, CUL7, CXCL10, CYP7B1, DKKL1, DLX5, DLX6, DNAH11, DUSP9, EBF4,
EN1, EPHB3, EPPIN, ERBB2, EYA2, FDCSP, FIBIN, FNDC5, FOLH1, FOXRED2, FRZB, FXYD6, GAR1, GAS2, GAS7, GGT7, GIPC3, GLB1L, GLYATL2, GPR156, GPR55, GSC, GTF3C2, HMX1, HNF4G,
HR, HRCT1, HSD11B1, HSF1, IBA57, INGX, IQCF3, IRX4, JMJD4, KCNK5, KLHL35, KRT81, KRT9, LAMC3, LINC00310, LMF1, LOC100499489, LOC100505710, LOC100505784, LOC100505854, LOC100506068, LOC100506312, LOC100507043, LOC100507109, LOC100507516,
LOC100507642, LOC154872, LOC255480, LOC286149, LOC503519, LOC93432, LRRC75B, MAP1LC3A, MATN4, MGP, MIEN1, MINDY3, MIR9-2HG, MTCL2, MUC13, MUC5B, NCAN, NDUFAF5, NKX2-2, NPNT, NPW, NR4A1, NRTN, OR5L2, ORM1,
PART1, PCDHA5, PEX26, PHF24, PIK3C2G, PLEKHF1, PLEKHS1, POP4, PPP1R1B, PRSS33, PTGIS, PTH, PTPN1, PUF60, QRFPR, QRICH2, RAMP2, RASGEF1B, REG1A, REG1B, RERGL, RGMA, RGR, RIC3, RNF151,
RNF175, ROPN1, RRH, RSPO4, S100A1, S100B, SCN1A, SCRG1, SFT2D2, SHC4, SLC27A6, SLC35H1, SLC6A9, SOD3, SOSTDC1, SPATC1, SPDYE1, ST8SIA1, STAC2, TASOR2, TBX19, TCAM1P, TF, TGM3, TMEM121,
TP53RK, TRPS1, TTYH1, URI1, VAX2, VTCN1, WFDC13, WNT10B, WNT11, WNT6, WWP2, XK, YBX2, ZIC1, ZNF513, ZNF707
